positive regulation of protein localization to nucleolus
Mus musculus, miEAA, miRPathDB GO Biological process mature

microRNAs (3):
- mmu-miR-206-3p
- mmu-miR-1a-3p
- mmu-miR-222-3p
